GO0004945 angiotensin type ii receptor activity
Homo sapiens, miEAA, miRWalk GO mature

microRNAs (8):
- hsa-miR-26b-5p
- hsa-miR-1-3p
- hsa-miR-142-3p
- hsa-miR-802
- hsa-miR-124-3p
- hsa-miR-155-5p
- hsa-miR-148b-3p
- hsa-miR-125a-5p
